MAGEC1
Homo sapiens, Harmonizome dataset Pathway Commons Protein-Protein Interactions

melanoma antigen family C1. This gene is a member of the melanoma antigen gene (MAGE) family. The proteins of this family are tumor-specific antigens that can be recognized by autologous cytolytic T lymphocytes. This protein contains a large number of unique short repetitive sequences in front of the MAGE-homologous sequence, and therefore is about 800 aa longer than the other MAGE proteins. [provided by RefSeq, Jul 2008] (NCBI Entrez Gene Database, 9947)

Link: http://www.ncbi.nlm.nih.gov/gene/9947
Set type: interacting protein
Association: protein-protein associations from low-throughput or high-throughput protein-protein interaction data
Measurement: association by data aggregation

Genes (10):
ATP5MG, CTAG1A, ECHDC2, GTF2F1, H2AZ1, MRPL19, ROCK2, RUSC2, SOX2, UBC
